# acetylgalactosaminyltransferase activity

Organism: Canis lupus familiaris
Source: Gene Ontology annotations
Aspect: molecular function
Evidence codes: IBA biological aspect of ancestor; IEA electronic annotation

Catalysis of the transfer of an N-acetylgalactosaminyl residue from UDP-N-acetyl-galactosamine to an oligosaccharide.

Genes annotated directly: enables, IEA (7):
B3GALNT2 CHPF CHPF2 CHSY1 CHSY3 CSGALNACT1 CSGALNACT2

Genes annotated directly: enables, IBA; IEA (4):
B4GALNT2, B4GALNT3, B4GALNT1, B4GALNT4

Further genes annotated to more specific terms (22):
B3GALNT1, EXTL2, GALNT1, GALNT10, GALNT11, GALNT12, GALNT13, GALNT14, GALNT15, GALNT16, GALNT17, GALNT18, GALNT2, GALNT3, GALNT5, GALNT6, GALNT8, GALNT9, GALNTL6, GBGT1, LOC100685413, LOC102152620

Identifier: GO:0008376
Synonyms: GalNAc transferase activity
Parent terms: is a UDP-glycosyltransferase activity; is a hexosyltransferase activity
Child terms with annotated genes: (N-acetylneuraminyl)-galactosylglucosylceramide N-acetylgalactosaminyltransferase activity (1); glycoprotein-fucosylgalactoside alpha-N-acetylgalactosaminyltransferase activity (1); polypeptide N-acetylgalactosaminyltransferase activity (18); N-acetyl-beta-glucosaminyl-derivative 4-beta-N-acetylgalactosaminyltransferase activity (2); alpha-1,4-N-acetylgalactosaminyltransferase activity (1); glucuronylgalactosylproteoglycan 4-beta-N-acetylgalactosaminyltransferase activity (3); glucuronosyl-N-acetylgalactosaminyl-proteoglycan 4-beta-N-acetylgalactosaminyltransferase activity (4); galactosylgalactosylglucosylceramide beta-D-acetylgalactosaminyltransferase activity (1); globoside alpha-N-acetylgalactosaminyltransferase activity (1)
